# N-terminal peptidyl-L-cysteine N-palmitoylation

Organism: Mus musculus
Source: Gene Ontology annotations
Aspect: biological process
Evidence codes: IDA direct assay; ISO sequence orthology

The covalent attachment of a palmitoyl group to a nitrogen (N) atom in an N-terminal cysteine residue to form N-palmitoyl-L-cysteine.

Genes annotated directly (2):
- Hhat (hedgehog acyltransferase): involved in, ISO
- Map6d1 (MAP6 domain containing 1): acts upstream of or within, IDA PMID:16837464

Identifier: GO:0018009
Parent terms: is a N-terminal protein palmitoylation
